Set: Lake Victoria marburgvirus - Angola2005 VP30 (gene: VP30)
Species: Homo sapiens
Database: Enrichr library Virus-Host PPI P-HIPSTer 2020
Set type: human proteins that interact, or are predicted to interact, with a virus or viral protein
Resource: http://phipster.org/

Genes (16):
- YWHAE (tyrosine 3-monooxygenase/tryptophan 5-monooxygenase activation protein epsilon)
- GRB2 (growth factor receptor bound protein 2)
- YWHAH (tyrosine 3-monooxygenase/tryptophan 5-monooxygenase activation protein eta)
- STAT1 (signal transducer and activator of transcription 1)
- GSK3B (glycogen synthase kinase 3 beta)
- RBL2 (RB transcriptional corepressor like 2)
- YWHAZ (tyrosine 3-monooxygenase/tryptophan 5-monooxygenase activation protein zeta)
- SRC (SRC proto-oncogene, non-receptor tyrosine kinase)
- ATM (ATM serine/threonine kinase)
- RB1 (RB transcriptional corepressor 1)
- CDK2 (cyclin dependent kinase 2)
- CSNK2A1 (casein kinase 2 alpha 1)
- YWHAB (tyrosine 3-monooxygenase/tryptophan 5-monooxygenase activation protein beta)
- SFN (stratifin)
- YWHAG (tyrosine 3-monooxygenase/tryptophan 5-monooxygenase activation protein gamma)
- YWHAQ (tyrosine 3-monooxygenase/tryptophan 5-monooxygenase activation protein theta)
